Compound: NORFENFLURAMINE
Species: Homo sapiens
Database: DSigDB
Evidence: PubChem bioassay activity

Targets (1):
- HTR2B (5-hydroxytryptamine receptor 2B)
